# extrinsic component of plasma membrane

Organism: Mus musculus
Source: Gene Ontology annotations
Aspect: cellular component
Evidence codes: IEA electronic annotation; ISO sequence orthology; ISS sequence or structural similarity; NAS non-traceable author statement; TAS traceable author statement

The component of a plasma membrane consisting of gene products and protein complexes that are loosely bound to one of its surfaces, but not integrated into the hydrophobic region.

Genes annotated directly (10):
- Arap1 (ArfGAP with RhoGAP domain, ankyrin repeat and PH domain 1): located in, ISS; ISO
- Art2b (ADP-ribosyltransferase 2b): located in, TAS PMID:7547715
- Gphn (gephyrin): located in, TAS PMID:9089277
- Jak2 (Janus kinase 2): is active in, IEA; ISO
- Myd88 (myeloid differentiation primary response gene 88): is active in, IEA; ISO
- Nod2 (nucleotide-binding oligomerization domain containing 2): is active in, ISS; ISO
- Olr1 (oxidized low density lipoprotein (lectin-like) receptor 1): located in, TAS PMID:9588202
- Ppl (periplakin): located in, TAS PMID:9412476; TAS PMID:9570964
- Rab13 (RAB13, member RAS oncogene family): located in, TAS PMID:11025210
- Scube2 (signal peptide, CUB domain, EGF-like 2): located in, ISO

Complexes and other annotated entities (4):
- Alternative pathway C3 convertase complex C3bBb: located in, NAS PMID:27031863
- Alternative pathway solid-phase C5 convertase complex C3bBbC3b: located in, NAS PMID:27031863
- Classical and lectin pathway C3 convertase complex C4b2a-B: located in, NAS PMID:19783065
- Classical and lectin pathway C5 convertase complex C4b2a3b-B: located in, NAS PMID:6906228

Further genes annotated to more specific terms (121):
Gng12, Cdh20, Jup, Ctnna2, Cdh2, Ap2m1, Cnksr2, Ppp1r9b, Cdh26, Cdh12, Gnb3, Vwc2, Cdh10, Gng5c, Gng10, Cdh13, Gng13, Ctnnb1, Dchs1, Cdh19, Dnajc6, Fgf22, Gng2, Picalm, Gnaq,
Atp2a2, Cdh7, Dtna, Cdh18, Gngt1, Cabp1, Gnai2, Gnb4, Vinac1, Gng5, Jak1, Jak3, Gnat1, Akap9, Ap2s1, Gnb5, Gng4, Cdh11, Olfm1, Ryr2, Gpr88, Gnb1, Gnaz, Gna11, Gna13,
Cnr2, Magi2, Cdh15, Cdh3, Gng11, Ap2b1, Gng8, Cdh4, Plekha4, Gng3, Gnat3, Snap25, Rims1, Stxbp5, Cdh5, Cdh24, Cdh22, Tiam1, Gng14, C1qc, C1qa, Gngt2, Mcf2l, Gnai3, Ank2,
Scrib, Crkl, Cdh17, Ctnna1, Arsa, Nbea, Cdh6, Gna15, Tirap, Rnf10, Phb1, Cdh23, Gna12, Ctbp1, Cyth2, Dgkb, Nptx2, Gnat2, Stxbp1, Snap91, Gng7, Sarm1, Apc2, Apoe, Ryr1,
Cdh9, Farp1, Gnal, Dgki, Gnao1, Pde10a, Fbxo2, Gnai1, Tgm3, Tenm2, Apc, Olfm2, Gnas, C1qb, Ctnnd1, Cdh8, Gna14, Cdh1, Gnb2, Cdhr18, Cyth1

Identifier: GO:0019897
Synonyms: extrinsic to plasma membrane; peripheral plasma membrane protein
Parent terms: is a extrinsic component of membrane; part of plasma membrane
Child terms with annotated genes: catenin complex (32); extrinsic component of external side of plasma membrane (2); extrinsic component of cytoplasmic side of plasma membrane (51); extrinsic component of synaptic membrane (39)
